nuclear type mitochondrial complex I deficiency 27
Mus musculus, Alliance of Genome Resources disease annotations

A nuclear type mitochondrial complex I deficiency that has material basis in homozygous or compound heterozygous mutation in the MTFMT gene on chromosome 15q22.31.

Identifier: DOID:0112090
Synonyms: MC1DN27
Parent terms: is a autosomal recessive disease; is a nuclear type mitochondrial complex I deficiency
Evidence codes: IEA electronic annotation

Associated genes (1):
- Mtfmt (mitochondrial methionyl-tRNA formyltransferase): implicated via orthology, IEA based on MTFMT (Hsa)
